catecholamine uptake
Canis lupus familiaris, Gene Ontology annotations

The directed movement of catecholamine into a cell.

Identifier: GO:0090493
Parent terms: is a organic hydroxy compound transport; is a nitrogen compound transport
Child terms with annotated genes: norepinephrine uptake (5); dopamine uptake (7)
Aspect: biological process
Evidence codes: IEA electronic annotation

Genes annotated directly (1):
- SLC6A2 (solute carrier family 6 member 2): involved in, IEA

Further genes annotated to more specific terms (6):
- SLC22A3 (solute carrier family 22 member 3)
- SLC22A2 (solute carrier family 22 member 2)
- SLC6A3 (solute carrier family 6 member 3)
- SLC29A4 (solute carrier family 29 member 4)
- MAPK15 (mitogen-activated protein kinase 15)
- SLC22A1 (solute carrier family 22 member 1)
